Organism: Saccharomyces cerevisiae
Source: YeastEnrichr library GO Biological Process 2018
Set type: genes annotated to a Gene Ontology biological process

Genes (12):
GUT1, ALG8, ALG3, ALG11, ALG1, RNR1, SHB17, ALG2, RNR3, RNR2, RNR4, ALG6

Set: carbohydrate derivative biosynthetic process (GO:1901137)
